GO0050868 negative regulation of t cell activation
Rattus norvegicus, miEAA, miRWalk GO mature

microRNAs (1):
- rno-miR-21-5p
